Organism: Homo sapiens
Source: ChEA3 tissue library, all tissues
Content: genes co-expressed with the factor in samples of this tissue

Co-expressed genes (300):
TCL1A, IGHV4-31, ACTL8, ACCSL, TUBB8P7, KPNA7, H1-8, TUBB7P, CFAP58, NLRP4, TUBBP5, PVALB, EZHIP, PCP2, GNG13, EBLN1, OOEP, ALDOC, PABPN1L, BOD1, TRIM77, TECTA, NLRP9, NLRP13, NLRP11,
SLC6A5, PCP4, GDF9, BCL2L10, CA8, TUBB8P4, OR8G5, GTF2A1L, HSF2BP, LCN8, FIGLA, WEE2, ZAR1L, PCP4L1, EIF4A2P2, FAM220A, TUBB8P9, DNMT1, MKRN6P, CD72, TUBB8, ACTL10, TRPC3, TUBB8P10, ITPR1,
CALB1, DPPA3, MYO5BP2, DPPA5, IGHJ3P, RP3-454G6.2, ZNF840P, ZAR1, RP1-128O3.5, ZP4, PRKCG, TPRXL, ABCC6P1, IGKV3-15, TUBB8B, GRID2, HNRNPA1P8, KHDC3L, NCAPD2P1, DPPA3P2, TENT4A, DMRTB1, SOHLH2, GEMIN5, OOSP2,
C11orf40, REC114, SH2D4A, CD79B, RP1-253B10.1, ELOA3P, PKD1L3, OTOP3, CCNB3, FAM228A, SUPT20HL2, MSRA, CNBD1, PTPRR, SPDYC, ZSWIM3, BTG4, ZC2HC1B, ADAD1, KCTD8, EIF4E1B, SCARA5, LSM3P5, TUBB8P6, KCNIP4,
TGM7, SLC5A11, IGKJ2, DCDC2, LILRA4, WASHC2A, SAXO1, PARL, AURKC, CCNL2P1, PAIP1, ARB2BP, AC018804.6, NLRP5, SPINK6, PROSER1, SNCG, OOSP1, AC226119.4, PTTG1, CDK7, RIIAD1, PLPPR4, PDE8B, FAM90A24,
ZP2, TNFSF12-TNFSF13, ARMC2, UNC13C, NAA11, AVPR1B, RP11-192M23.1, OTX2, SLC1A6, KCNAB1, TRPT1, CH507-42P11.2, ASS1P11, NCF1C, SLC38A8, GPR39, H1-1, CNTN3, PADI6, ZC3H3, LEFTY1, CRYZP1, MICAL2, ZAN, NPM2,
ZNF155, GABRA1, BMP6, KLK8, ZNF215, FGD2, TUBB8P8, BTBD8, S1PR4, RBM46, GNA14, STAG3, TLE6, FAM13A, RNF34, RP11-761B3.1, ATL2, KCNK9, ALG1L15P, RP11-71H17.1, HTR5A, GABRG2, B3GNT2, PCNA, HENMT1,
RP11-723O4.6, RGS8, CCDC27, IPO8, GGACT, IQUB, SVOPL, IL17B, FANCD2P2, PDE6C, SKOR2, USP2, NSG1, KLHL1, C6orf52, AC010091.1, TUBB8P11, NANOS1, ZP1, CNNM2, DLGAP5, AC018638.1, INSL5, ELMOD1, GNAT2,
ARHGEF33, SYT2, PHEX, HPF1, DEPDC7, GABRR3, UHRF1, CHRNA3, ALOXE3, MTMR3, CACNA1G, UBE2Q2, PPP4R4, BMP15, AURKA, IDUA, PNLDC1, RP11-26J3.4, IGHV5-78, GRM1, ZP3, GYG1, HDGFL1, LINGO4, LA16C-360H6.2,
KLHL35, RP11-529J17.3, TDRD1, RP3-468K18.7, PRKRIP1, SIN3A, RBMX2, ABCB10P3, YWHAEP7, ABCB4, COX4I2, CTD-3236F5.1, SNRPCP10, ABHD17AP3, MEI4, CTB-133G6.1, CA7, EMX1, ABHD17AP6, CLMB, RP1-317E23.6, EIF4ENIF1, RNF38, GPHA2, AC243687.1,
MRPL37P1, PRDM10, ARHGAP26, FAM90A12, TMEM252, KDM1B, CLEC2L, GRB7, PLEK2, GABBR2, PSD2, SKP2, PIP4P1, RP11-536P16.5, TEX22, TIAM1, CCDC25, BPGM, TLR9, NRK, FSTL4, NEFH, SCRT1, IWS1, RGS2,
NEK8, OXT, C19orf67, CUL5, HIPK4, NSMCE4A, PIWIL3, CFAP96, HERC6, ACVR1B, ESCO2, PRAMEF14, HHLA2, OR8G3, UNKL, PNKP, AC006449.1, AC006449.2, CLK3P2, GRK6P1, DGKD, INPP5A, PATL2, IL1RAPL2, UBQLNL

Transcription factor: SKOR1 (SKI family transcriptional corepressor 1)
